Organism: Mus musculus
Source: MouseCyc, ConsensusPathDB

Genes (12):
Cyp11a1 Cyp17a1 Cyp19a1 Fdx1 Hsd17b1 Hsd17b11 Hsd17b12 Hsd17b2 Hsd17b7 Hsd3b1 Hsd3b6 Sult1e1

Pathway: biosynthesis of estrogens
